# Cooley's anemia

Organism: Homo sapiens
Source: DisGeNET, curated associations
Class: Disease or Syndrome

Associated genes (12):
- HBB (hemoglobin subunit beta): score 0.70; CTD, ORPHANET; 7 papers
- HBA2 (hemoglobin subunit alpha 2): score 0.38; CTD; 1 papers
- HAMP (hepcidin antimicrobial peptide): score 0.37; CTD; 1 papers
- EPO (erythropoietin): score 0.33; CTD; 1 papers
- LCN2 (lipocalin 2): score 0.32; CTD; 1 papers
- CAD (carbamoyl-phosphate synthetase 2, aspartate transcarbamylase, and dihydroorotase): score 0.30; CTD; 1 papers
- DHODH (dihydroorotate dehydrogenase (quinone)): score 0.30; CTD; 1 papers
- TFR2 (transferrin receptor 2): score 0.30; CTD; 1 papers
- TFRC (transferrin receptor): score 0.30; CTD; 1 papers
- UMPS (uridine monophosphate synthetase): score 0.30; CTD; 1 papers
- CACNA1H (calcium voltage-gated channel subunit alpha1 H): score 0.30; CTD; 1 papers
- HBB-LCR: score 0.30; CTD; 0 papers

UMLS: C0002875
